Organism: Homo sapiens
Source: Harmonizome dataset COMPARTMENTS Curated Protein Localization Evidence Scores
Set type: cellular component
Association: protein-cellular component associations by integrating evidence from manual literature curation
Measurement: association by literature curation

Genes (47):
- TONSL (tonsoku like, DNA repair protein)
- RPA4 (replication protein A4)
- RPA1 (replication protein A1)
- RPA3 (replication protein A3)
- RPA2 (replication protein A2)
- RAD18 (RAD18 E3 ubiquitin protein ligase)
- RFC3 (replication factor C subunit 3)
- POLE (DNA polymerase epsilon, catalytic subunit)
- POLE2 (DNA polymerase epsilon 2, accessory subunit)
- POLE4 (DNA polymerase epsilon 4, accessory subunit)
- UBE2B (ubiquitin conjugating enzyme E2 B)
- POLA1 (DNA polymerase alpha 1, catalytic subunit)
- MMS22L (MMS22 like, DNA repair protein)
- SMARCAD1 (SNF2 related chromatin remodeling ATPase with DExD box 1)
- ZRANB3 (zinc finger RANBP2-type containing 3)
- POLD3 (DNA polymerase delta 3, accessory subunit)
- POLE3 (DNA polymerase epsilon 3, accessory subunit)
- XRCC3 (X-ray repair cross complementing 3)
- CHRAC1 (chromatin accessibility complex subunit 1)
- RFC5 (replication factor C subunit 5)
- RFC4 (replication factor C subunit 4)
- RFC2 (replication factor C subunit 2)
- RFC1 (replication factor C subunit 1)
- XRCC2 (X-ray repair cross complementing 2)
- ZMIZ2 (zinc finger MIZ-type containing 2)
- RAD51B (RAD51 paralog B)
- UHRF1 (ubiquitin like with PHD and ring finger domains 1)
- PCNA (proliferating cell nuclear antigen)
- RAD51D (RAD51 paralog D)
- RAD51C (RAD51 paralog C)
- PURB (purine rich element binding protein B)
- MCM3 (minichromosome maintenance complex component 3)
- PURA (purine rich element binding protein A)
- NEXMIF (neurite extension and migration factor)
- POLA2 (DNA polymerase alpha 2, accessory subunit)
- TP53 (tumor protein p53)
- TOP1 (DNA topoisomerase I)
- POLD1 (DNA polymerase delta 1, catalytic subunit)
- BLM (BLM RecQ like helicase)
- POLD2 (DNA polymerase delta 2, accessory subunit)
- NBN (nibrin)
- HDAC2 (histone deacetylase 2)
- DMAP1 (DNA methyltransferase 1 associated protein 1)
- DNMT1 (DNA methyltransferase 1)
- H2AX (H2A.X variant histone)
- TP53BP1 (tumor protein p53 binding protein 1)
- CHEK1 (checkpoint kinase 1)

Set: replication fork
The Y-shaped region of a replicating DNA molecule, resulting from the separation of the DNA strands and in which the synthesis of new strands takes place. Also includes associated protein complexes. (Gene Ontology, GO_0005657)
